Organism: Canis lupus familiaris
Source: Gene Ontology annotations
Aspect: molecular function
Evidence codes: IEA electronic annotation

Genes annotated directly (3):
- SLC38A2 (solute carrier family 38 member 2): enables, IEA
- SLC38A4 (solute carrier family 38 member 4): enables, IEA
- SLC6A15 (solute carrier family 6 member 15): enables, IEA

Further genes annotated to more specific terms (2):
SLC6A5, SLC38A7

GO term: neutral L-amino acid:sodium symporter activity
Enables the transfer of a solute or solutes from one side of a membrane to the other according to the reaction: neutral L-amino acid(out) + Na+(out) = neutral L-amino acid(in) + Na+(in).
Identifier: GO:0005295
Synonyms: neutral amino acid:sodium symporter activity
Parent terms: is a amino acid:sodium symporter activity; is a neutral L-amino acid transmembrane transporter activity
Child terms with annotated genes: glycine:sodium symporter activity (1); L-asparagine:sodium symporter activity (1); L-glutamine:sodium symporter activity (1)
